Organism: Danio rerio
Source: Alliance of Genome Resources disease annotations
Evidence codes: IEA electronic annotation

Associated genes (1):
- mtrr (5-methyltetrahydrofolate-homocysteine methyltransferase reductase): implicated via orthology, IEA based on MTRR (Hsa)

Disease: homocystinuria-megaloblastic anemia cblE type
An amino acid metabolic disorder characterized by failure of cells to incorporate methyltetrahydrofolate into methionine and somewhat variable features that include delayed psychomotor development, hypotonia, megaloblastic anemia, homocystinuria, and hypomethioninemia that has material basis in homozygous or compound heterozygous mutation in the MTRR gene on chromosome 5p15.31.
Identifier: DOID:0112255
Synonyms: functional methionine synthase deficiency type cblE; HMAE; HOMOCYSTINURIA-MEGALOBLASTIC ANEMIA, cblE COMPLEMENTATION TYPE; homocystinuria-megaloblastic anemia due to defect in cobalamin metabolism, cblE complementation type; Methylcobalamin Deficiency, CblE Type; Vitamin B12-Responsive Homocystinuria, CblE Type
Parent terms: is a autosomal recessive disease; is a Homocystinuria-Megaloblastic Anemia
